Organism: Homo sapiens
Source: ChEA3 tissue library, muscle
Content: genes co-expressed with the factor in samples of this tissue

Co-expressed genes (300):
ATN1, PCGF2, TCF3, WASF2, SKI, COL27A1, SF3A2, FOXP4, PRKD2, RPL28, HNRNPUL1, CMTM3, SSBP3, RAI1, BCORL1, TTYH3, SUFU, ZMIZ1, BCL9L, BAHCC1, ANP32B, HDAC7, MDFI, HNRNPA0, FGD1,
CNOT3, SRC, ATXN2L, GLI3, SPRED2, ZNF618, SYNGAP1, DVL3, FSCN1, TCF7L2, NRM, EFS, NOTCH1, NLGN2, SLC25A6, SAMD4B, MAPK7, SORBS3, PLD2, PTMS, AFAP1L2, DLG4, MEST, RNF44, UBE2I,
MADCAM1, PLEKHG2, TBX4, ZNF384, AP2A2, PMP22, EFNB1, WIZ, FAM171A1, GATAD2A, CDC42EP5, MAGEL2, PHF13, SPINDOC, POM121C, JUND, ACIN1, GNB2, TUBB2B, MED22, ERF, GLI2, FBN3, KHSRP, PRMT2IP,
WIPF2, NID1, SOX12, CLIP3, RAC1, TMEM39B, ELAVL1, BCL9, KHDRBS1, MAPK8IP1, C20orf96, BRD4, SSBP4, TNPO2, SF1, PABPC1, MARCKSL1, PTBP1, RARA, ANKRD11, BRD3, IGF2, KAZN, ZNF488, CTBP2,
MRTFA, DCAF12L1, POLDIP3, POM121, SMARCA4, MEX3D, SH3BP1, PIP5K1C, LIMD2, CHST14, MTA3, TEAD2, PLCG1, EFNA2, CPNE2, GNA12, KDELR1, NCOA5, NME4, ADGRA2, ZNF362, CRACD, CSNK2A2, POLR2A, SMO,
SPPL3, HNRNPD, DENND2A, TP53, WIPF1, NYNRIN, FZD10, ZCCHC3, TSPAN11, ZDHHC18, MEIS3P2, BICRA, ZFP36L1, ADGRL1, RALGDS, RAVER1, CLIP2, CIC, ARHGEF17, SCAMP4, ARID1A, LRRC75B, MATN2, TTLL4, IGF2BP2,
MED15, MEX3A, OXER1, GALNT8, CMIP, RTL5, MEN1, TRERF1, CDH24, PIK3R2, RPRM, MLLT1, EPHB4, CRTC1, COLEC12, ZYX, ASIC1, KMT2B, NHSL3, PRRC2B, CHERP, PALM, CPSF1, MCHR1, ASIC2,
PTPN23, RAB11B, LDOC1, HUNK, MTA1, SLC35E2B, NUAK2, KCNF1, SEC16A, CSK, SEPTIN9, KCNQ2, DLGAP3, MBD6, LDB1, CBX2, PBX2, NOP53, NSMF, GPSM1, SULT4A1, PHC1, ARID3A, FBXO17, BBC3,
PLXND1, FBXL12, FZD2, PLAGL1, ITM2C, GLIS2, RAB3IL1, ARHGAP39, ARHGDIA, SEPTIN6, NYAP1, ADAMTS10, SAFB, PCDHGC3, ATXN7L3, ZDHHC8, GNAS, EFNA4, DTX4, PRKAR1B, PRCP, CHSY1, FAM171A2, SHC2, SMARCD1,
TEAD3, PPRC1, SCAF1, ARHGEF10, FBL, EPB41L1, TLNRD1, SPRY4, CHAMP1, SLC27A3, CLSTN3, PTCH1, CCDC102A, DCAF7, PRXL2B, HSD17B14, ASAP1, PRAC1, MUM1, ELFN1, MARCKS, ZNF385A, GRIN3B, NACAD, ZMIZ2,
B4GALNT4, EHD1, FGFR1, VAV2, PROKR1, IL17RD, CREB3L2, PAK4, GFRA3, FNDC11, GORASP2, MINK1, FUS, MARVELD1, DNM1, NT5DC2, SDC3, ABL1, ARHGAP23, GNB3, EEIG1, ZBTB12, EPB41L2, PACS1, VANGL2,
ZBED3, TMEFF1, MTCL2, PRKCSH, LLGL1, DCAF12L2, NFKB2, APBA2, LPAR2, RTL8A, LRCH4, NELFA, KIF26A, HNRNPA3, ENTREP2, LINGO1, PPP1R12C, RANBP3, GNB1, RELA, SEMA6A, CNN2, LRP5, RPL14, CACNB3

Transcription factor: TCF7L1 (transcription factor 7 like 1)
